Organism: Mus musculus
Source: miEAA, miRPathDB GO Molecular function mature

microRNAs (8):
- mmu-miR-148a-3p
- mmu-miR-148b-3p
- mmu-miR-152-3p
- mmu-miR-1927
- mmu-miR-1933-3p
- mmu-miR-1960
- mmu-miR-582-5p
- mmu-miR-7a-5p

microRNA set: anion channel activity
